CCDC169-SOHLH2 (CCDC169-SOHLH2 readthrough)
Homo sapiens, ChEA3 tissue library, innate immunity

Content: genes co-expressed with the factor in samples of this tissue

Co-expressed genes (300):
ATXN2 GATAD2B SRRM1 CNTNAP4 RBM33 NUMBL RFX7 RP11-213N20.1 KCTD13 SLC34A1 IRS2 TRIM33 RP11-762N20.1 FOXO6 POM121C SMYD1 RP11-618I10.3 TCERG1 EP400 CTC-471F3.5 BRD4 GRPEL2 ZNF229 STXBP1 CMTM1
FCF1P7 FBXL13 PDP2 UBXN7 TNRC6A GATA2 TRBVB FOSL1P1 LMAN1 CDK15 AFF2 GPSM2 SPIN4 ASS1 XPOT MINDY2 PRRC2C SETD5 AL365181.1 ZNF445 STK35 RBM26 PHGDH NPIPB3 ZMYM4
RP11-299H22.3 ANKRD13B RP11-395L14.13 AGO3 ATN1 KDM5B GPT2 SNRPEP9 SSBP3 RP11-618I10.1 ZMYM3 KAT6B SLMAP SRCAP SLC25A36 IGF2BP1 ANKRD11 POM121 SSC5D RPRD1A PSAT1 UGT2B28 SMC4 RGPD2 FAM193A
RP11-781P14.3 STXBP5L SPRY4 CCDC136 RP11-792A8.1 NUDT4 CCNI DPY19L3 RP11-557B9.1 TRIM24 RIT2 CHD7 TFAP2A AC021876.4 HNRNPUL1 SOCS7 PM20D2 DUXAP9 SMAD3 ERGIC2 KBTBD11 PABPC1 MEIS1 EEF2 CDH24
CIZ1 HERC2P9 RP11-231C14.4 CICP16 ZC3H13 ZKSCAN1 LIN7A MIB1 PIK3C2B TNRC6C CLASP1 PUM1 CPS1 KIAA1143 RCOR3 TIAL1 HERC2 ZNF609 ARAP3 PPARGC1A PDK1 PPIG ZC3H11A RERE PRPF38A
SEC63 ZNF292 PHF21A TAF1 MPZ RNMT OR2D3 ZRANB1 PPME1 NF1 PRDM10 PTMAP1 STAR RUSF1 RP11-1007J8.1 VMA21 ALS2 ZC3H14 UNC79 ARID1A PRR12 METAP2 BPTF TNKS UBE4B
RP11-1070B7.1 RP11-144O23.22 IGF2BP3 ANKRD17 CEP57 DENR PTBP2 LRRC37B RSF1 TMEM63C ANKRD36 NONO BPNT2 HIPK2 KMT2C LRRC37BP1 SMARCA4 SRSF4 FOXK1 AC107083.1 SRRM5 SUMO2P17 KIF21B ZNF275 UBN2
KMT2A ITGA7 UBAP2 ZC3H6 LONRF2 STX1B ACR LRRC58 POU2F1 ARHGEF7 SLC27A2 ZBTB12 GATAD2A PHLDA1 TRIB3 LARP1 PTCH1 TBL1XR1 UBFD1 UBE3A CSNK2A1 RTN4RL2 TERF2IP NPIPB5 ANKRD28
AHDC1 CNOT3 GOLGA3 MYB TCF7L2 PHF3 TTLL3 RLIM MRPL42 GNG5P3 SH3RF1 SERBP1 PPFIA3 KRT80 BOD1L1 ZNF621 RFC1 YBX1P8 CHD4 EEF1GP1 GOLGA4 RP11-760D2.10 TOMM20 PKP4 ZNF507
MAP2K5 CIC KLC4 LMO1 PREPL EPB41L4A ZFYVE9 ERF ATRX UBR5 YLPM1 SEMA3F COXFA4L2 MCTP2 TEAD3 SETD2 RP11-259G18.2 WASF1 NSD3 SIN3A TMPRSS11CP COX7A2L SLTM PRRC2B SMC3
CTA-246H3.11 ATL2 UBE2V1 POGZ AKAP9 PRAME OR9N1P PHF14 LUC7L3 FAM168B ZMYM2 SLC6A17 KMT2D TRIOBP IPO9 IRX5 NCOA6 PRG2 RP11-872D17.8 VARS2 WDR19 ZMIZ1 LRRC37A3 NUDT19P4 GFI1
OLA1 HNRNPA1P68 TMED10P2 SATB1 TUBE1 KLF3P1 PPP2R5E KIAA1958 PDS5B RP11-619A10.1 MTSS2 TTBK2 EIF4G3 VN1R1 JMY TRERF1 SMYD3 MTA1 CDKL2 RSL24D1 HECTD4 SMARCC1 CEP97 CREBZF GOLGB1
